# sphingoid catabolic process

Organism: Candida albicans SC5314
Source: Gene Ontology annotations
Aspect: biological process
Evidence codes: IBA biological aspect of ancestor

The chemical reactions and pathways resulting in the breakdown of sphingoids, any of a class of compounds comprising sphinganine and its homologues and stereoisomers, and derivatives of these compounds.

Genes annotated directly (1):
- CAALFM_C201660CA (uncharacterized protein): involved in, IBA

Identifier: GO:0046521
Synonyms: sphingoid breakdown; sphingoid catabolism; sphingoid degradation
Parent terms: is a sphingolipid catabolic process; is a sphingoid metabolic process
